long-chain fatty acid transmembrane transporter activity
Candida albicans SC5314, Gene Ontology annotations

Enables the transfer of a long-chain fatty acid from one side of a membrane to the other. A long-chain fatty acid has an aliphatic tail containing 13 to 22 carbons.

Identifier: GO:0005324
Parent terms: is a fatty acid transmembrane transporter activity
Aspect: molecular function
Evidence codes: IBA biological aspect of ancestor

Genes annotated directly (3):
- PXA1 (ATP-binding cassette long-chain fatty acid transporter): enables, IBA
- PXA2 (ATP-binding cassette long-chain fatty acid transporter): enables, IBA
- FAT1 (long-chain fatty acid transporter): enables, IBA
